Organism: Arabidopsis thaliana
Source: AGRIS AtRegNet (part 3 of 4)

DAP-seq targets, PMID 27203113, continued:
AT5G60800, PYL6, AT4G19530, mtLPD1, AT1G11480, AT4G38380, AT5G33399, CLPR4, PERK6, AT3G60200, A7, AT1G71180, FAR1, AT4G03450, emb1441, AT2G19120, AT5G51105, AT3G20395, RAP74, AT3G18235, AT5G04160, CYP79C1, DELTA-TIP, PRK1, HSF1,
AT2G13990, AT5G52820, AT3G49370, CID5, AT2G32380, AT1G78810, AT1G09280, PUM15, MPK17, SKB1, PP2-A13, PABN1, AT2G47970, AT5G45700, HWI1, AT1G78260, AT2G33410, AT1G27285, AT5G27440, GSTF12, AT1G64510, RNEE/G, ETL1, PARG2, AT2G33793,
WDR5b, ATBFRUCT1, cPT1, GH3.1, AT5G05420, CYCP4;3, sks9, AT3G11760, ABCB29, AT1G17620, GSTU3, AT5G20370, NRT2.6, AT4G08867, EMB3123, AT5G23510, AT1G16850, AT1G29980, iqd17, AT5G57720, AT3G08820, AT4G31360, AT3G21300, AT1G52087, MYB0,
IDD4, AT3G12880, AT3G29776, CPR5, AT5G63200, TTL2, AT3G15115, EMB93, BRG2, EIF4G, AT1G66620, AT3G60300, AT5G28830, AT3G45810, SPS1F, AT5G65207, SPCH, AT2G40640, TED7, PSAT1, AT5G57950, AT5G25330, VAMP711, AT2G34350, UGT71C3,
AT3G13800, AT5G01880, AT2G01710, PAP29, CDPK6, RTL3, AT5G28622, CHI, AT2G13950, UVH3, PRR7, KCR2, AT3G06780, LEC2, AT3G07440, MKK7, LTP2, AT5G02435, PLIM2c, OPR3, PSBO2, AT3G07910, AT1G54260, WRKY69, AT2G41225,
FH3, AT3G44590, AT4G29650, AT2G40960, AT5G19300, AT5G51260, AT1G30090, AT4G32780, AT3G61670, HB34, TEL1, AT3G59765, RIE1, AT1G71760, AT1G03545, CYP97B3, AT4G00590, AT4G10870, GONST4, AT3G10130, AT5G20310, AT5G01940, AT2G30960, AUF1, SLD1,
AT1G78995, AT3G27540, CML42, FBA4, EDA11, UGT78D3, AT2G16230, AT5G30852, AUR3, NIC2, COPT2, AT1G47540, AT1G80610, AT1G07728, AT1G63300, VIK, CEN2, RAN4, AT2G07213, OLEO4, DGK1, CYCD4;1, AT5G28894, BCAT-2, TIP1,
AT3G07310, AT2G03260, AT5G50140, AT5G54661, AT3G02120, SPL14, AT5G57150, UBC9, ARF8, LOG5, AT4G07820, AT1G21010, AT5G25340, RPL15, STY8, AT3G53402, TRFL7, UPP, AT5G54300, AT3G63390, COR15A, AT2G32840, AT5G44040, AT2G47150, AT4G09830,
ABCG16, SHM3, AT4G15000, AT1G80130, ABCB27, AT5G08540, AT3G56410, HBP1, CXIP2, JAL23, AT4G32060, AT4G22320, AT3G06880, AT3G02710, AT1G42718, TMT3, AT1G05770, AT2G13660, AT1G71970, AT1G20405, AT4G15770, AT5G03510, AT2G06822, CLC-C, AT2G42020,
CYP81D4, CKB1, LOL1, AT2G23940, AT3G17160, AT2G25760, TOM7-2, GSK1, UBP13, AT2G28130, AT5G37540, AT4G11730, CPK30, OZF1, EDA34, AT2G23370, AT4G23050, AT2G07711, CARAB-AK-LYS, AT1G21680, AT2G29810, AT1G72125, AT1G63600, PHOT1, AT2G09862,
DL1E, AT1G67120, AT3G43120, AT3G49990, AT3G54000, AT1G19230, AT2G15815, BLH8, AT4G03540, AT1G51370, AT3G32043, NIH, AT4G29200, AT3G14920, AT2G14040, PUM13, Tic20-I, AT5G25600, ABI1, AT1G08210, AT1G29480, ARPC4, ATL63, AT4G37240, CYP71B21,
AT5G52660, AT2G01820, AT5G43590, AT4G12710, AT2G12290, AT5G08450, AT1G64107, AT4G05060, AT4G25580, AT2G33250, AT1G26660, OS9, ALDH3I1, AT1G78280, MRPL11, AT4G19390, NDC1, RAP2.1, UMAMIT45, AT2G43560, AT1G60480, OPT9, AT1G67910, CHR40, AT2G14290,
AT4G32440, AT4G14270, MUG3, AT1G41790, AT5G49665, YLMG1-2, AT5G57345, ARV2, AT3G26990, UBA1, AT3G27410, AT5G54540, AT3G19100, AT4G28570, AT2G05770, AT2G41905, AT1G21520, ITN1, AT5G06010, CRK10, HSA32, AT5G41130, AT3G10986, HB33, AT1G71090,
AT3G28350, AT4G32160, AT5G06990, AT1G62020, UNE18, AT1G16310, APK2A, AT3G62370, DCL3, CBF4, AT5G21960, ACC1, AT4G22250, ATHXK4, ABCB6, AT3G15200, GTL1, AT3G29260, AT5G38400, AT3G60410, AT4G18450, AT5G54870, AAE3, MCM10, GALS1,
RS41, AT4G21660, AUG3, AT2G36480, AT1G15490, AT1G33102, AT5G07230, AN3, AT2G16190, AT3G17200, SNF7.1, MPK6, AT1G75960, AT3G54390, AT1G03250, AT5G41450, MEE32, FBH3, AT5G65470, BSL3, AT1G74055, AT5G35970, EC1.5, AT5G58830, IPT8,
AT2G14990, AT1G12180, AT3G21965, MGL, AT2G12340, FRA8, AT3G33530, MIR158a, AT2G28090, AT4G29610, AT4G38225, DHDPS1, AT3G21590, PYD1, AT1G22180, PXY, POP1, AT5G55140, AT1G70570, AT5G49470, PIP5K5, AT3G01300, HAM1, AT2G36485, WRKY72,
AT1G49000, KU80, mSFC1, VND7, ORC6, OLEO2, AT5G02180, MYB13, AT4G11810, LOV1, AGO2, NERD, IAGLU, AT2G44530, LINC1, AT1G67930, ADNT1, PGI1, AT3G48970, AT1G77310, AT4G13505, AT4G29410, AT1G29730, AT4G08035, AT4G00040,
AT2G17540, AT5G45280, AT5G34930, COAD, AT2G01080, SQS1, NF-YA6, AT3G49080, AT1G13370, AT5G24190, AT4G05150, AT2G19150, KNAT5, AT2G04570, ACP4, DEK1, AT4G19150, GUS3, AT3G17500, AT1G31950, AT1G28080, PGSIP7, NRS/ER, AT5G63630, AT3G26950,
HSP93-III, AT4G29640, SHN1, AT2G12780, AT5G64230, AT1G27752, AT4G11040, AT4G20080, AT1G61620, ABCB11, BIO2, AT2G27090, PAP16, CYP707A3, AT2G14860, GA2OX8, AT1G67750, AT1G22700, ADT4, AT1G11940, TCP17, AT2G27505, AT4G13710, AT5G07600, AT4G19970,
AT2G42240, AT2G19930, AT2G43610, AT5G64790, AT3G42835, ENODL3, AT3G54630, FMO, AT4G32960, AT5G60840, AT4G23520, AT4G16360, CPD, YLS5, ALE1, SETH5, TPS02, THA1, AT3G31068, PIRL4, LYM2, PUB29, EID1, AT3G15280, AT5G17070,
ATG8G, CLC-E, KRP6, AT5G51560, BLH2, AT1G10990, HSF4, AT3G49640, PEX11B, AT3G03170, AT2G39670, PORB, AT4G22830, AT1G11370, AT3G27331, ADAP, PYL10, AT4G35240, EMB1135, AT1G63640, AT1G60370, ABCA1, J20, XYP1, AT2G27340,
FLS6, AAT1, AT5G55060, CHX6B, STY2, AT5G35926, Cand3, EDA31, ARF17, PDS1, AT5G17600, CYP89A7, ROPGEF1, FOLT1, GATA7, AT4G13470, DCP5-L, AT4G01575, IPT7, AT5G05230, FRS7, AT5G50060, WOX12, AGP5, MYB119,
AT5G51680, SRS7, MEF7, QWRF9, CIL, LAC14, TOM22-I, OPT1, AT2G39630, AT3G09620, AT5G52700, AT5G64680, AT5G11560, AT4G08091, AT5G40970, AT5G16070, PGIP2, AT4G18690, AT4G00940, AT5G10060, SDF2, AT4G35910, AT5G42050, RTFL15, AT3G45830,
AT3G04560, AT3G54360, ABCA6, AT4G20700, AT4G35160, AT3G28590, CaS, AT2G41780, EDA8, VCR, AT1G75335, TUF, AT2G31460, AT4G36660, AT4G15620, DDB1A, AT4G30240, AT2G07500, PSAH-1, MBD6, GAUT11, AT3G09590, FLA13, RALF23, PHI-1,
PECT1, CRR1, ERF38, AT4G06500, AT3G59940, AT1G53080, AT5G25280, AT4G21240, AT2G45040, AT5G24100, AT1G02370, AT4G31440, AT3G52260, CXE12, VAT1, CNGC4, PRP40B, AT3G47830, AT5G01175, HB31, UNE10, AT5G65920, AT3G45820, MYB9, AT1G03230,
AT5G12350, AT2G03740, FH8, COB, AT2G02590, PSAD-2, AGL80, AT4G12000, AT3G43290, SADHU1-1, EXO70B1, EMB1873, LIF2, PYL11, WR3, AT5G19095, AT3G15780, AT4G26830, AT1G10652, OCT4, AT4G10925, MSH6, TPS4, AT3G45900, SAP10,
FZL, AT2G47830, AT4G11800, AT4G14415, AT4G20330, AT4G08600, SETH6, AAP4, AT4G04140, AT3G53830, AT1G06450, AT1G30590, PUMP1, AT5G17980, SIGC, SRF5, AT1G49580, ACS7, CXE13, SADHU1-3, AT2G06880, AT1G34630, AT5G49780, AT5G44680, AT5G46040,
AT4G37022, KNAT1, AT5G24460, BCAT4, NHL25, HDG12, AT3G47670, AT1G32250, PLIM2a, AT2G44940, AT3G12030, BOP1, ABCC3, AT3G24150, AT3G50280, AT4G38520, LOX5, AT4G32920, AT1G57860, TRO, AT1G22810, TLP11, AT1G30780, AT5G05657, AT5G60670,
AT2G06296, AT5G05965, AT1G35400, SIK1, HA2, AT1G25472, bZIP16, APPB1, PIP2B, AT5G24600, CCD8, AT2G19400, AT1G02405, AT4G38080, AT1G74300, AT2G46520, AT4G02950, AT2G30720, ADT2, PFS2, GLDP2, AT4G15030, AT5G61560, SBP3, AT4G17420,
AT1G77750, AT4G11790, AT5G10040, AT3G45540, XCT, AT1G54550, AT1G33250, TL29, TRFL2, PAB3, AT1G14450, AT2G37035, AT3G08030, AT3G18060, PAC1, AT5G24318, ADT5, AT1G21440, CAK1AT, AT4G23530, TMO6, AT1G05350, AT4G26630, NAC1, HIP1,
AT5G19340, AT5G14390, AT5G58020, AT2G47560, AT5G21940, MGP2, AT2G08986, RDH2, AT4G12950, AT1G12000, AT3G18360, AT5G15390, AT5G46020, Phox2, NHL12, AT3G26483, AT5G55350, AT2G46910, LOX3, AT3G07690, AT5G19120, G3Pp1, AT2G16340, AT1G15670, emb2731,
CWLP, AT1G01390, AT2G24020, PRA7, AT3G58570, AT1G54215, AT4G37520, ARGAH2, AT5G24490, AT1G75530, PERK13, AT1G48650, AT5G22200, APE2, AT1G77790, AT1G72790, AT4G31020, ERF104, NADP-ME4, AT1G71680, AT3G43540, AT5G06260, SQE3, AT1G30820, AT2G34360,
AT5G02140, AT2G01100, RSL2, AT3G12835, AT3G15010, AT3G13840, LRP1, AT3G57020, AT3G48620, AT3G23840, CAX2, AT2G27560, AT1G53540, TT7, AT5G09800, SAP, AT2G37230, AT3G16350, ROPGEF5, AT1G72430, C/VIF2, MUTE, PLA-I{gamma}1, AT1G31090, GTR2,
ERF73, AT3G48745, AT2G47440, AT3G42837, AT1G29760, WES1, AT2G19893, MUG5, RRP45a, LPA2, AT4G22990, AT3G50840, AT5G25820, EIF4A-2, AT2G37880, AT2G40700, DIN10, AT5G54585, AT2G46220, PMI1, AT2G42650, AT2G46050, OBP1, AT5G19485, AT3G30213,
ACA8, MES18, AT1G27900, LSP1, AT3G22072, ADK1, AT3G04500, AT5G51950, AT2G12870, AT4G34215, IWS2, M10, AT1G19620, CYP86B1, AT5G65440, AT5G07850, AT1G02816, WOX7, AT1G48100, AT5G10340, AT5G64120, ABCG31, AT2G14245, AT1G10140, SMG7,
IPP1, GP ALPHA 1, AT5G65850, SAP5, AT1G56520, SUVR2, NLP1, AT1G07380, AT4G31875, LTO1, AT4G02120, AT5G41270, AT4G39530, AT1G59910, AT5G62830, NRT2.5, AT4G00300, AT4G33040, AT5G24000, AT1G02890, AT5G66810, ATPI4K ALPHA, UMAMIT35, CHX25, XK-2,
AT5G04860, PUM14, CSLA11, TTN1, AT5G07760, TI2, TGG1, RGF5, AT1G74770, BBM, AT4G01130, AT2G33707, ANT, AT4G15450, AT4G07495, AT1G09483, AT1G24110, MUM2, AT5G34834, CYP81G1, AT2G09795, AT4G19590, LHT7, SPX4, AT1G03140,
AT2G05133, MAD1, PUM10, AT3G51560, ATSAC1B, AT2G12930, AT3G49490, AT5G65925, AT3G08870, AT4G02340, RKL1, AT3G19940, PGL5, AT3G13910, GRP20, AT1G07400, AT5G12270, CRK27, AT2G46670, AT3G55350, AT1G50450, RAP2.6, AT4G37445, GH9B6, AT3G26130,
CYP86A4, PME38, NIP6;1, AT4G25510, FLS1, AT4G17080, NAC057, AT1G73120, AT4G29440, PP2-B1, EMB25, FUC95A, AT2G21780, IDD11, AT1G14500, PFK4, ATL4, SUMO1, AT5G03377, AT1G11230, MC1, AT5G13590, TGG3, TIP2, AT4G15460,
CUC2, AT3G45253, AT1G69485, AT1G47380, ZIP1, AT1G52550, AT3G09200, AT1G79540, AT2G40095, AT5G20550, AT1G55365, IAA13, AT1G52510, AT1G27430, PER64, AT5G65990, AT4G08580, AT2G48121, SDD1, AT4G10520, CHR4, AT4G13150, RPS15AD, ECB2, AT5G06330,
AT5G17700, RPI2, LBD15, AT4G21902, AT1G58561, ATLP-1, AT3G59830, AT1G55450, AT2G04080, PDCB4, AT1G18700, ZF3, ARO2, AT2G37820, AT1G62050, BHLH101, PDLP1, AT1G21500, LGO, AT3G50180, GBF4, CARB, HB25, AT4G14301, AT3G27180,
NCED9, AT2G43340, ABCB7, AT1G21990, EX2, AT1G16320, AT5G57130, AT3G15300, AT3G48209, PC-MYB1, AT1G14650, AT3G20460, AT1G56220, AT1G67600, AT4G07915, AT4G37900, EXL2, GolS2, AT4G39952, AT4G38940, AT1G34320, AT5G44230, VIP4, AT3G27325, AT4G09150,
AT1G21810, BETA-VPE, ADT6, PAO1, AT5G61530, MSL6, AT3G07350, GLIP1, VHA-A, AT3G25290, AT5G64430, AGC1.7, AT2G28080, AT5G63380, AT4G11320, NUDX1, CNGC18, AT4G20390, AT3G61820, AT3G10760, ZIP5, TAF8, AT5G36960, POR C, GPAT3,
AT5G48590, AT4G22030, AT1G13820, FRA1, LFR, AT1G14642, ddf2, AT3G52060, AT1G33710, RHA3A, EGL3, AT3G42660, LUL2, GEM, AT4G29905, AT3G13990, AT3G25716, SHA, PHOS32, AT1G55205, AT2G32750, AT4G22580, AT2G21237, AT1G37010, AT1G14686,
NRPB6A, SK13, AT1G18830, cdc2cAt, AT1G71140, AT1G17744, UMAMIT33, AT4G15160, AT3G26920, FRO1, AT3G03890, BTI3, HLL, UBC25, PRP2, AT1G72120, TTL4, AT3G61540, AXS2, AT1G20480, BZIP28, SOS3, AT5G52950, AT5G02990, AT3G26760,
AT1G20530, AT3G29120, AT1G57790, AT3G10300, AT5G19110, AT1G33670, AT1G12100, AT5G57750, GATA15, MDA1, AT5G16420, AT1G09580, AT1G21920, AT4G00893, AT3G56460, ZWI, AT4G16563, CYP89A3, BPEp, AT4G10740, AT2G41550, GAE1, AT3G43630, AT3G52960, AT2G46930,
AT1G34044, AT1G03560, RBP45A, AT4G05497, AT3G42057, AT5G50860, AT2G44735, AT2G17880, AT4G06592, AT1G73930, CIP111, CRK20, NPC3, AT3G13980, BBX32, BBX12, RPT2, AT3G01720, AT4G15885, AT1G11100, AT1G79710, AT4G18660, AT3G09030, AT2G21380, TIM17-1,
bZIP52, MBR1, AT1G77460, AT4G22940, CHX21, AT5G24350, AT4G01490, AT3G62810, CYP76G1, MIR161, AT4G19720, AT5G61865, AT1G68110, WAVH2, PDLP2, AT5G25570, ICK1, AT3G22620, AT2G14070, MKK9, WRI1, AT5G38030, AT5G22440, AT4G11430, AT2G33010,
LARP1b, AT3G19620, AT4G02180, RUS1, AT3G43690, AT1G60750, AT3G45256, AT5G66675, AT5G01790, AT1G26240, AT1G30870, CML37, AT1G62045, VCL1, AT1G77520, AT4G39720, AT1G34660, SPHK1, AT3G20390, AT1G15060, AT4G16380, AT1G56612, AT5G45210, AT5G40800, LBD22,
AT5G47930, FdC1, AT1G21540, AT5G06110, AT1G09920, SULTR1;2, AT1G16210, ERMO2, AT1G21651, AT5G11700, AT1G73320, ALPHA DOX2, AT5G02730, DRB2, AT2G11626, 4CL5, AT4G01810, FOP1, LAX1, AT3G14025, GDPD5, IPMI1, AT2G37150, PCR11, DGR2,
SRO4, AT2G29600, BTI1, SPC98, AT2G20650, CER3, PP2A-1, TPLATE, CYP714A1, PDIL1-5, AT2G30560, AT1G23530, AT2G45620, CPK17, AT1G03440, WIP3, CASP5, AT2G16670, NGA4, AT1G03730, AT3G02790, ERS, AT2G02690, NPH3, RAP2.10,
GSL1, ASN3, PDX1.2, MYB73, AT3G01950, AT3G05675, MBD11, AT3G22800, PRX52, AT5G54530, MES6, MVD1, AT4G22090, AT3G19990, THAS1, AT3G09180, AT1G20390, NAC2, AT5G06980, AT2G12920, HHP3, AT1G54200, TET13, AIR12, AT4G36230,
AT1G62420, AT2G40230, LRS1, TTG2, CRF12, AT2G15930, AT2G46494, MEF8, AT5G23480, STY1, ANNAT3, CDA1, EIF2, AT1G22910, AT4G02425, AT5G19900, AT5G44500, AT2G03822, ACBP1, AT5G67455, AT3G07000, AT5G44350, RUP1, AT5G22310, GAPCP-2,
AT3G14067, AT2G45135, AT1G77540, AT2G26695, AT4G03630, AT4G29490, AT4G20980, ADR1-L2, SNF7.2, RBK1, AT4G12690, AT1G53780, GT2, ABR1, DEL1, AT1G75160, AT4G39830, AT3G43420, AT1G77550, ACR7, AT5G18740, AT5G48320, TIC55-II, AT4G17085, AT1G77600,
AT3G63220, AT2G17530, TASIR-ARF, AT5G13560, PTAC3, RAD5, B73, AT2G01250, AT1G16510, AT1G48580, AT2G11890, MYB64, AT4G33710, AT1G13360, AT5G34849, AT4G27654, ENODL7, AT5G53800, TAF15b, AT1G48890, AAK6, AT2G33550, LCR37, MES5, AT1G08592,
ABCG1, AT3G01890, FAD8, AT5G01890, RGP3, AACT1, AT2G46160, AT5G06280, PRR5, AT1G75870, ANK1, AT5G23610, AT3G30650, AT3G46950, AT5G38550, BRD4, AT5G37550, AT2G40400, AT4G19190, AT1G35465, AT1G76994, RMV1, AT5G07090, AT1G33420, AT4G38780,
ATR2, ADR1, AT5G22070, SDH2-2, AT1G07473, DBP1, AT5G12970, AT5G13980, AT5G14430, AT4G02720, BETA-OHASE 1, AT1G78410, AT3G16990, LYK5, PP2CA, AT3G13650, AT5G57080, UGT71B6, CRF3, AT5G51540, AT2G18900, PCK2, PHT1;7, AT4G19420, AT5G39240,
AT5G34854, XERICO, AT2G26440, PCME, AT4G03820, AT3G28780, AT2G01610, AT3G02220, OFP7, SPP, AT4G27250, ATCES1, AT5G41620, LBD18, AT4G37380, AT5G16350, AT4G11450, BBX19, Cand1, AT2G01008, AT3G55700, AT2G40020, AT5G07330, MST1, MAP65-8,
AT1G12570, EDM2, AT4G15590, AIP2, AT1G02110, MYB3R-3, AT3G60690, IQD5, AT1G10280, ATG6, SULTR3;5, AT2G38330, ACBP2, AT3G01345, AK-LYS1, AT4G04972, GRP3S, ASG3, MIR156a, EXO70B2, GLYI7, AT3G29060, AT3G27140, GATL7, AT3G10530,
AT1G15840, AT5G09210, PPa4, AT1G28695, AT3G52870, AT3G23450, SIB2, AT5G57210, AT1G16500, OPT5, PAD2, AT5G63440, AT3G59570, HINT 2, NSP2, RBK2, AT3G16280, SSL4, AT3G04600, AT5G63270, MEF18, WRKY50, WAV2, AT1G01490, AT3G14390,
ATR1, AT5G15690, ELF7, AT3G48400, LSF1, AT3G19320, DGR1, SHA1, KING1, SK21, AT5G17840, AT5G15080, AT1G64130, CHX9, FH19, AT1G66420, AT2G33710, AT5G62420, AT3G14970, AT1G02260, NSL1, AT5G08110, AT4G03565, AT1G08160, AT5G47190,
AOC3, SDR4, PUB9, AT3G30834, AT3G06200, GTF2H2, GA3OX2, AT1G08390, AT1G05410, AT3G43128, AT2G19980, ZF2, AT5G66770, AT1G06020, QWRF2, TT12, TET7, AT2G11005, CRK14, GTC2, GLR3.6, AT1G02060, AT3G01323, PHT1;3, AT5G05840,
AT5G07020, AT2G15630, ABCA4, AT3G48640, AT2G26730, INVH, PYR1, AT2G19220, Hop3, AT1G79510, AT4G08695, AT5G63520, IQD23, AT2G12160, AT5G32470, AGP11, COBL8, AT3G14760, AT4G12135, AT2G32630, AT1G72855, AT5G52050, AT3G42927, ARPN, CAM7,
AT3G59052, AT5G39770, AT5G13720, BBX13, AT2G06000, AT1G66540, TSA1, AT4G19400, AT3G50030, AT3G25805, AT4G07920, AT1G69590, AT1G67700, AT5G29562, AT1G77280, AT5G55450, AT4G03420, AT3G58580, SRF6, AT1G50160, AT1G54050, AT2G21720, PEN1, GASA3, AT4G35150,
AT3G24250, UTR2, AT5G22160, ERF4, AT4G01570, AT2G42350, AT4G16670, AT5G43420, AT4G30620, AT3G07510, AT1G74448, AT1G29740, AT1G55930, AT4G38760, FAB1A, AT2G42190, AT4G03460, AT1G62240, AT1G72030, AT4G22820, AT4G38700, GRP2B, AT1G79630, AT1G77660, AT3G20300,
AT1G09250, AT3G12050, ABF4, AT5G65380, KT5, AT5G21110, AT2G40070, VLN5, AT2G45530, MAKR1, EMB3003, AT2G04680, PAO5, UBP18, RHC2A, AT4G20190, AT3G17350, AT4G15820, VFB3, UGT72B3, PME1, AT2G33435, AT3G50685, AT1G47340, STY46,
GH9A1, AT4G14225, CSLC6, AT1G09320, AT2G14160, AT1G18170, AT4G07480, AT2G48030, AT3G60850, AT5G15640, TCP11, SKdZeta, AT3G11450, AT4G36750, IBR5, AT5G42070, AT3G23940, AT3G20990, AT5G30410, AT3G44006, AT3G50376, GPAT5, CESA4, AT1G05370, TIL2,
UGT78D2, ABCD1, AT2G39860, AT1G61260, AT5G14530, GILP, AT5G53030, UGT71B1, TDX, AT1G06265, AT2G35390, AT1G77330, JAL34, EPF1, PAD3, TET9, AT1G03040, AT4G38150, AT5G45580, STP14, AT3G15110, AT2G27290, AT4G03370, AT2G28370, AT5G49920,
ATA27, AT2G06540, AT4G38825, AT5G31980, AT4G16190, ORTHL, OPR2, AT1G14780, XCP2, AT1G58040, AT1G06475, AT3G22920, GAD, AT1G61930, AT5G50450, AT5G54700, AT1G72800, AT2G24165, AT4G05070, AT3G61660, NPC1, SMO1-2, ADS4, AT5G24580, AT5G03980,
AT2G35070, CBL3, AT2G45920, AT5G05550, NHL8, AT2G40116, AT4G26410, AT3G02640, HGO, AT4G07496, AT3G43230, SECE1, AT3G53580, AT2G21180, PSRP2, AT4G26542, AT1G18900, LBD19, ARO3, AT1G09390, AT1G44478, MIR169i, AT1G73875, SLY1, BBX16,
AT3G28320, LCR66, SMT3, AT3G05990, AT3G60238, AT1G48970, RH8, SDN2, AT1G23950, AT1G76610, DCL1, BEH1, MRL1, UGT76E1, AT4G17310, AT2G21960, AT2G30780, SPIK, AT1G51870, AT5G55125, AT-HSFB2B, AT4G20840, AT1G77090, ENODL9, AT4G20160,
AT4G00238, AT3G19010, ETT, SCPL34, AT5G64640, MEE12, AT3G28760, COL1, AT5G49555, AT3G25550, MIPS3, emb1513, 2-Cys Prx B, AT1G14930, GSTF10, AT1G63470, AT4G32030, RRP41L, ATRER1C1, CNX7, iqd8, OTS2, AT3G27416, AT5G11350, ERCC1,
AT2G38160, AT5G24240, AT2G27870, MYB25, TK1b, AT1G23440, YUC7, AT5G11230, AT4G10750, AT1G56130, CSD2, AT4G16745, AT1G18950, AT4G16240, PERK9, AT4G16855, PUP3, AT5G41612, MSI2, bHLH115, CRR21, CLC-B, AT1G61730, OFP12, AT4G06571,
AT5G59970, AT5G26160, AT5G14240, PIP5K3, FH4, PLP8, AT3G07340, SDH1-1, AT3G22100, NF-YB13, AT3G20820, AT1G78110, NAC085, AT4G39550, AT5G47400, CDS4, LAC2, SIAR1, AAT, AT4G03150, AT2G44260, AT3G09490, AT5G50230, AT59, AT1G08340,
AT4G30910, MOM, CESA1, SQP1, AT2G39415, AT5G60460, PSBR, AT5G48710, AAP8, AT2G33760, AT1G56300, AT3G26510, AT2G47895, STL2P, CDKC2, AT1G47830, AT4G25390, AT1G63280, AT1G49840, AT5G14370, AT4G09170, AT2G15880, AT1G26460, ATTPPA, AT1G16650,
AT1G41855, AT5G48360, AOP2, AT5G61490, AT5G11570, GAMMA CAL1, AT1G10770, AT1G79060, AT1G20580, AT4G14100, PYM, AT1G12160, AT4G10695, AT1G77095, LOJ, AT4G01870, NF-YA2, AT3G06470, PDE334, GC4, AT4G31200, AT1G14710, GR-RBP3, AT1G73180, AT5G35560,
AT3G41761, LARP1c, AT3G16510, MCT1, ATG18H, BOP2, AT2G19750, AT3G62360, AT5G28931, AT4G36970, CHLM, AT2G02061, AT2G44850, AT1G23350, WRKY53, AT5G17510, AT3G23550, AT1G29790, ESL1, CER7, mMDH1, AT3G56200, ABCI20, MYB104, AT4G06542,
IAA20, AT1G15240, AT2G05660, AT1G77855, AT3G44220, AT2G41730, AT1G23790, ALY4, MBD8, MYB12, APY2, FLP1, SKIP6, HB53, AT5G16740, UCC1, AT5G52030, AT1G23040, PLL4, FRI, AT5G25010, RCI2B, AT2G09920, AT5G01650, AT3G61870,
EBS5, AT5G49400, AT5G12120, COG0212, AT5G13520, AT1G60760, EIN3, AT2G01810, AT4G25890, AT1G67690, NFD5, ABCG19, UGE5, HB6, AT1G65875, AT5G23250, AT2G35430, AT5G43020, AT5G27400, AT1G19810, AT3G15470, XYP2, AT1G73850, PIRL9, AT1G07280,
AT1G23300, AT2G13550, AT1G25430, CASP1, MYB77, MSRB7, AT1G01640, AT3G51010, BBX14, CYCP1;1, AT5G03350, GH9C2, ZFHD1, AT3G61270, CNX1, AT4G20760, AT3G30460, AT1G10880, AT3G01920, AT5G43100, AT3G03776, AT5G39960, AT2G28920, AT3G15800, AT5G58100,
AT3G57070, AT3G10950, ICR1, GRF1, DPL1, AT3G25013, AT5G01715, HEMA3, AT3G58610, AT5G46730, ACS2, AT5G66000, AT3G25815, ICS2, AT3G17090, DRNL, AT4G01210, AT3G49230, AT5G65900, AT4G33380, IQD12, PSBP-2, AT3G28900, ROPGEF12, AT4G39590,
AT1G59710, AT2G02795, AT1G25400, AT3G53930, CYP706A7, ABO5, UGT84B1, AT5G40605, AT4G14905, SCRL21, AT1G28530, AT1G57660, ELM1, AT1G78400, AT2G26270, GA2OX4, AT2G45540, AT1G02040, UNE9, UVR8, AT1G73340, ESC, AT3G56880, COR15B, AT5G01320,
AT2G34970, PHT3;3, BAG1, AT5G17410, AT4G33666, MBD13, AT1G34330, AT4G18950, AT5G24790, JAZ8, AT3G21970, AT3G13229, SCO3, AT2G31625, AT1G51160, AT2G27680, AT1G19170, CHB3, GFAT, PR5K, RPL9, AT2G43220, ATHM2, HMA4, HEI10,
AT2G07550, AT5G24210, VAD1, GRX480, NAKR3, ARA12, AT2G01913, AT1G54590, Tic20-V, AT4G02940, AT3G55060, AT1G79245, AT3G17150, EMB1586, AT1G30930, AT2G04190, AT1G70990, AT3G54940, AT1G28630, CHX20, AT3G01705, AT5G45590, AT5G51300, AT5G30495, APS1,
NF-YC5, AT1G48268, AT3G23460, AT3G52100, AT3G50390, ABCG32, ATBRXL2, AT4G08336, LEA18, AT3G46990, PAA2, AT5G30942, PIP3, AT2G38260, AT5G05140, AT1G68220, ARP2, AT4G26880, HB16, AT5G18310, AT5G18320, BGAL4, PTB1, AT4G29600, AT1G80170,
AT4G34080, EER4, AT2G39430, AT1G53645, IKU1, AT2G02148, PGP10, AT1G29951, SERAT1;1, EMB3143, JAG, AT3G56470, AT1G07970, AT2G12462, NF-YA7, TDT, SOS5, AT3G21352, AT5G33390, AT3G03240, AT3G01430, FUS6, CDEF1, AT4G20040, THM1,
AT3G52760, AT5G40720, AT1G35710, AT5G33441, AT1G56210, AIRP1, EMB2296, CLA1, CEL5, NFXL1, SDG21, BPC3, MAKR2, AT4G13970, AT4G31890, AT3G09385, LAX3, AT1G53330, AT3G46310, AT1G03830, CINV2, AT3G19680, AT3G26430, AT2G34610, AT2G12910,
TED3, YUC3, ARAD1, AT1G50720, AT5G10800, AT3G01560, AT3G25590, AT1G64680, SAP7, PES2, GLP9, AT4G01990, AT1G69890, AT5G23380, ABI2, AT1G34060, AT1G47900, ABCC6, UPL5, AT2G34670, AT5G41380, AT2G14247, AT5G25400, AT1G33785, NCED2,
PRT6, CAX4, SURF1, AT4G03750, LP1, AT3G42850, TSK, ICK5, ABCG18, AT3G20730, SAD2, AT5G59790, NF-YC4, TOR1, LLG1, SUVR1, BCP1, AZG2, OHP, IDD5, AT2G42770, NQR, AT5G49040, AT4G28564, ROH1,
AT1G60180, AT2G42670, AT3G25270, GCL1, AT3G54250, AT5G20100, RPN10, NP1, PIP2A, AT3G07700, MC2, AT2G24513, NOL, AT5G60150, AT3G48800, AT5G46595, scpl23, AT5G12880, HIT1, AT3G15534, AT1G07901, AT1G70470, AT1G33290, AT2G20870, UMAMIT29,
AT1G45211, AT3G01516, ERS2, AT5G17165, AT5G49170, AT2G22335, AT5G55560, AT3G63020, AT3G11460, AT2G20790, ATPQ, ATSPS4F, AT3G62320, UCNL, Rap2.6L, SIM, BLOS1, AT5G57890, AT2G10608, AT5G34770, SOL1, XXT5, AT3G30742, ATX1, AT1G13190,
GASA2, AT4G30097, AT2G07380, AT3G52730, AT2G17787, AT1G20910, ATCHR12, AT4G15240, AT1G76920, AT4G28420, AT5G40490, AT5G09390, AT3G12370, AT3G46630, AT2G37950, NPH4, AT2G07310, GSL09, AT3G14560, TRX z, CYP81F4, AT3G22980, AT1G01170, AT5G47050, AT4G15260,
AT5G38520, CP33, SEC5B, PERK14, CAMBP25, AT5G07730, IRX15-L, AT1G75490, AT1G73430, AT1G20490, TPR12, HP6, GOX1, LCR43, AT4G35987, AT3G22410, RHON1, TH1, RBL10, AT4G04370, HAM3, AT4G17453, PTF1, KINESIN-13A, AT1G76250,
RTE1, AT3G22040, AT4G26310, AT3G61180, AT5G51110, MUB5, AT2G37530, AT1G47370, AT3G23540, AT5G01750, LYM1, AT1G36060, RBL1, AT5G14580, AT5G33533, CRF6, GLX1, AT1G30730, AT3G26540, AT3G19800, YDA, AT2G35460, AT5G33365, AT2G07590, AT3G17430,
PLAT1, AT3G47800, SRFR1, AT2G31800, AT4G19830, DEG1, AT1G62790, AT2G32200, WRKY6, AT5G48430, AT2G05760, mMDH2, TOP1BETA, AT3G31420, IQD27, AT3G50810, MBD9, BET10, AT5G09620, AT5G67411, emb2726, GDU5, AT5G52380, AT5G23100, AT4G13620,
CSN6A, AT5G56980, AT2G31670, AT5G45095, AT4G31630, AT4G03870, AT1G41720, ATS1, AVA-P2, AT1G09520, UGT71C5, AT4G00670, AT4G14190, AT2G23910, AT4G15890, AT5G48290, PMD1, XYLT, AT2G05410, CYP71A27, GolS10, CIPK13, AT5G61520, CDKD1;3, AT3G16175,
AT1G68960, AT1G68200, WAKL7, MEE21, GUN1, AT5G16200, AT3G55690, AT4G14740, IM, PYD4, PAP15, SE, RPT6A, ABCB28, AT1G77770, AT5G43725, AT1G72810, ARP8, CRK34, AT2G37660, AT5G52020, MSS1, NAGS1, AT5G55100, WRKY24,
AT1G48830, AT5G48560, SERPIN1, AT4G08455, RSR4, AT5G21105, TAFII21, AT3G51990, AT1G30935, AT5G22608, SELT, AT3G55580, AT2G34340, AT5G23870, AT5G20810, CRD1, AT3G24780, EXO84B, AT4G37830, AT1G31730, AT4G04090, BXL3, TCP15, PCNA1, AT2G20921,
AT1G36070, AT2G20780, AT4G17680, ARPC1A, AT5G53635, AT5G16410, AT3G30715, AT3G31430, AT1G32190, ERD5, AT5G17650, AT1G15800, AT3G15090, CRK5, AT1G24580, AT5G65100, LYK3, AT2G42300, AT5G29020, AT2G21000, AT5G10770, AT5G04730, AT4G08310, AT5G11000, VND1,
TINY2, AT5G11650, AT1G78020, AT4G28350, AT1G65200, AT1G02391, AT4G05500, CAT5, FAF1, AT3G13594, CUE1, NAC005, BSL2, CLE40, AT1G80030, AT1G53810, GSTU14, PP2C74, RPS4, AT1G43775, AT2G12646, BEN1, AT5G58900, TOM20-1, AT3G59470,
AT2G06715, AT2G07360, PUP15, DHS2, CYP706A4, RBE, AT5G02160, AT1G56680, NTL8, AT5G18650, PIN5, AT3G52460, AT5G63350, PID2, AT3G63380, AT4G14390, AT1G76911, AT5G34829, AT3G03460, AT5G46080, AT4G25835, CORI3, SGP2, AT1G65030, AT1G30190,
AT2G33300, AT1G78060, SKIP2, HSD6, AT4G32110, AT3G03980, AT2G39280, AT5G28824, AT4G25410, GATL2, AT5G36226, AT4G39290, CHR17, AT1G12064, MYB61, AT4G31230, AT5G27820, HB21, AT2G45180, AT5G24430, AT4G01040, AT4G18850, AT3G57980, AT2G14200, AT4G25433,
BGLU47, AT4G27870, AT1G78940, AT4G36150, LINC3, NPR4, AT2G18400, AT1G15330, LSH9, AT4G01000, AT4G36680, AT4G28550, PP2A-2, AT4G36180, AT1G03580, AT2G18940, AT4G33865, PRHA, PDCB5, AT4G08347, TPPB, AT1G07500, AT2G41391, AT1G03280, AXR3,
LAS, AT1G73570, AT3G11690, AT1G08910, DEG9, AT1G66820, AT3G54530, LGT9, AT2G28790, CRK30, AT5G01720, AT1G29720, AT4G37250, HSP17.6A, AT3G07250, AT2G27130, FIB2, ETO1, GLY1, AT4G19191, AT4G21323, AT1G06240, AT1G78820, VIN3, AT5G07315,
AT2G34080, GRF6, ABCA7, SAUR28, AT4G36370, AT3G17890, AT2G44870, LSH5, HIR1, AT4G30780, NRPB4, AT2G25625, AT4G21926, AT4G26400, AT4G01650, AT1G65385, AT5G19050, AT5G05130, LHCB4.3, AT1G70770, AT4G22560, AT3G42380, AT3G55020, AT3G56891, AT4G32340,
UBA1A, MGH3, TED4, AT5G48020, AT5G35660, ELIP1, DET2, AT5G26840, AT3G21660, TPS03, COBL11, AT3G13700, AT3G42206, AT2G43960, EMB975, MGT4, AT3G33151, AT2G11350, AT2G41400, AT5G63230, NEK3, UBP17, TPX1, AT3G14452, AT1G60095

Transcription factor: ERF7 (AT3G20310)
